Disease: developmental and epileptic encephalopathy 78
Species: Mus musculus
Database: Alliance of Genome Resources disease annotations
Description: A developmental and epileptic encephalopathy characterized by onset in the first days or weeks of life of refractory seizures followed by severely impaired intellectual development that has material basis in heterozygous mutation in the GABRA2 gene on chromosome 4p12.
Identifier: DOID:0112214
Synonyms: DEE78; early infantile epileptic encephalopathy 78; EIEE78
Parent terms: is a early infantile epileptic encephalopathy; is a autosomal dominant disease; is a developmental and epileptic encephalopathy
Evidence codes: IEA electronic annotation

Associated genes (1):
- Gabra2 (gamma-aminobutyric acid type A receptor subunit alpha 2): implicated via orthology, IEA based on GABRA2 (Hsa)
